# Schwann cell migration (GO:0036135)

Organism: Rattus norvegicus
Source: miEAA, GO Annotations indirect mature

microRNAs (2):
- rno-miR-9a-5p
- rno-miR-29a-3p
